GO term: protein kinase A binding
Species: Bos taurus
Database: Gene Ontology annotations
Description: Binding to a protein kinase A.
Identifier: GO:0051018
Synonyms: PKA binding
Parent terms: is a protein binding
Child terms with annotated genes: protein kinase A catalytic subunit binding (11); protein kinase A regulatory subunit binding (17)
Aspect: molecular function
Evidence codes: IBA biological aspect of ancestor; IEA electronic annotation

Genes annotated directly (5):
- AKAP11 (A-kinase anchoring protein 11): enables, IBA
- AKAP17A (A-kinase anchoring protein 17A): enables, IBA
- AKAP3 (A-kinase anchoring protein 3): enables, IBA; IEA
- GSKIP (GSK3B interacting protein): enables, IBA
- SPHKAP (SPHK1 interactor, AKAP domain containing): enables, IBA; IEA

Genes annotated directly: enables, IEA (12):
- LRRK2 (leucine rich repeat kinase 2)
- AKAP4 (A-kinase anchoring protein 4)
- AKAP12 (A-kinase anchoring protein 12)
- DACT3 (dishevelled binding antagonist of beta catenin 3)
- AKAP6 (A-kinase anchoring protein 6)
- AKAP10 (A-kinase anchoring protein 10)
- AKAP7 (A-kinase anchoring protein 7)
- MYRIP (myosin VIIA and Rab interacting protein)
- DACT1 (dishevelled binding antagonist of beta catenin 1)
- CRYBG3 (crystallin beta-gamma domain containing 3)
- WASF2 (WASP family member 2)
- AKAIN1 (A-kinase anchor inhibitor 1)

Further genes annotated to more specific terms (24):
- ACBD3 (acyl-CoA binding domain containing 3)
- AKAP1 (A-kinase anchoring protein 1)
- AKAP14 (A-kinase anchoring protein 14)
- AKAP19 (A-kinase anchoring protein 19)
- AKAP5 (A-kinase anchoring protein 5)
- AKAP8 (A-kinase anchoring protein 8)
- AKAP9 (A-kinase anchoring protein 9)
- ARFGEF1 (ADP ribosylation factor guanine nucleotide exchange factor 1)
- CSK (C-terminal Src kinase)
- GSK3B (glycogen synthase kinase 3 beta)
- KCNQ1 (potassium voltage-gated channel subfamily Q member 1)
- PKIA (cAMP-dependent protein kinase inhibitor alpha)
- PRKACA (protein kinase cAMP-activated catalytic subunit alpha)
- PRKAR1A (protein kinase cAMP-dependent type I regulatory subunit alpha)
- PRKAR1B (protein kinase cAMP-dependent type I regulatory subunit beta)
- PRKAR2A (protein kinase cAMP-dependent type II regulatory subunit alpha)
- PRKAR2B (protein kinase cAMP-dependent type II regulatory subunit beta)
- PRRC1 (proline rich coiled-coil 1)
- RYR2 (ryanodine receptor 2)
- SMO (smoothened, frizzled class receptor)
- SOX9 (SRY-box transcription factor 9)
- SPATC1L (spermatogenesis and centriole associated 1 like)
- WASF1 (WASP family member 1)
- WASF3 (WASP family member 3)
